# Dmtn

Organism: Mus musculus
Source: miEAA, miRTarBase mature

microRNAs (5):
- mmu-miR-466f-3p
- mmu-miR-136-5p
- mmu-miR-669f-3p
- mmu-miR-467f
- mmu-miR-568
